ZNF408 (zinc finger protein 408)
Homo sapiens, ChEA3 tissue library, pancreas

Content: genes co-expressed with the factor in samples of this tissue

Co-expressed genes (300):
NOC4L GPR137 HGH1 CORO1B MEN1 RBM42 CHMP1A CTU2 E2F4 MCRS1 ACD PYCR3 ZNF574 TSPAN4 ARMC6 MLST8 SCYL1 PEX14 OTUB1 TBL3 ADRM1 EHD1 GPS1 FOXRED1 PTDSS2
NLRX1 ORAI1 NSUN5 C19orf47 RPS6KA4 THOC6 SPINDOC TARBP2 PPP1CA RPUSD1 BAK1 ZMYND19 TAF6L JMJD4 TPRA1 BOP1 DDX54 TKFC MED22 SLC25A10 RPS6KB2 BOK RCE1 DAGLB C11orf68
SF3B4 MUS81 NELFB PUF60 WDR24 TUT1 FPGS TMEM256-PLSCR3 SH3BP5L SPNS1 PEX10 VAC14 ZNF282 OGFOD2 PPP1R14B ADPRS IFRD2 FHL3 CAPNS1 RRP9 TRAF2 ARMC7 TRMT61A THOP1 NPRL3
MAF1 BCKDK TOMM40 PACSIN3 SMPD4 ADISSP TWF2 DYNC2I2 CFL1 CPTP SARS2 CDC42EP2 ATAD3A ACY1 MACROD1 HPS6 SNX15 RAB1B PKN3 MCM5 PRMT7 SART1 CNPPD1 POLR2E KCTD17
PPP4C CHMP6 MED16 SNX8 DHX37 VARS1 H2AX NDUFV1 ZFPL1 DPP3 ZNF696 RPAP1 MRPL38 SAC3D1 CHST14 PPAN TEDC2 CDT1 RIC8A EEFSEC NCLN FANCG NUBP2 MAEA HRAS
SF3A2 DDX56 GRWD1 CDAN1 PTBP1 EIF6 GRINA WDR18 SGTA RNH1 PHRF1 RELA CDK2AP2 ARAF PTGES2 RHOD SHC1 RANGAP1 AAMP CLN6 MIIP CCDC102A SAMD1 USP21 KIF22
GALK1 SHARPIN DDX49 EDC4 RNF25 BAG6 ABHD17AP1 ATG2A SRM RAVER1 SLC10A3 NECAB3 BCL9L HSF1 TAB1 POLRMTP1 GALNS ENTREP3 TUBB4B CPNE1 TRIP6 DBNDD1 CCDC22 NAGPA MYO1C
TPD52L2 MAZ AC112497.1 MAP3K11 RUSC1 GTF3C5 DDA1 C19orf33 ALDOA MTG2 SLC25A1 ADAMTSL5 TRIM28 POLA2 SIRT3 DNPEP RBM14 SCAMP4 NDOR1 AKT1S1 ESS2 ARHGDIA RITA1 BRMS1 ZC3H3
MEPCE FARSA TMEM161A RHOG DCPS GIPC1 TBC1D10B SIGMAR1 PAOX NCAPH2 SPOUT1 RCC1L RRP7A PPRC1 ZC3H18 SNRPB LBX2 HSPBP1 TAX1BP3 AAAS ZDHHC16 DVL2 SUV39H1 PRKCSH AP5B1
CHERP CYC1 PELP1 CAD GRK6P1 MON1A MRM1 DDX41 C11orf24 ZYX POLD1 B4GALT2 PRPF6 MIER2 GPAA1 SMG9 MARVELD1 ZBTB45 NUDT8 LRWD1 NOC2L DDX39A SYDE1 SLC27A4 DEAF1
CMTM3 NELFA STK25 UPF1 TRAF7 MAPK7 SHISA5 FANCA TK1 MOB2 MRPL4 RCCD1 SLC66A1 THAP4 FBXW9 BORCS8-MEF2B CAPN1 RRP1 FLII PLIN3 RP5-1099D15.1 SDHAP3 TMEM250 PLCB3 RIN1
ZNF668 HDGF PYCR1 SUGP1 FADD CATSPERZ ATP13A2 KCTD5 ACTMAP HACL2 FJX1 PLK1 RBM10 FASTKD4 JMJD8 TEDC1 ERAL1 GFER FDXR ZNF768 DUS3L PRCC GMEB2 MCM2 YDJC
